# NADPH regeneration

Organism: Drosophila melanogaster
Source: Gene Ontology annotations
Aspect: biological process
Evidence codes: IMP mutant phenotype

A metabolic process that replenishes the cellular or compartmental pool of NADPH by transfer of reducing equivalents from a donor substrate to NADP+, independent of the route or compartment involved.

Genes annotated directly (5):
- Idh (Isocitrate dehydrogenase): involved in, IMP PMID:23818860; IMP PMID:35544578
- Men (Malic enzyme): involved in, IMP PMID:23818860; IMP PMID:36808152
- Men-b (Malic enzyme b): involved in, IMP PMID:35544578
- Pgd (Phosphogluconate dehydrogenase): involved in, IMP PMID:23818860
- Zw (Zwischenferment): involved in, IMP PMID:23818860; IMP PMID:28132818

Further genes annotated to more specific terms (7):
- CG5103 (uncharacterized protein)
- CG7140 (uncharacterized protein)
- CG8036 (uncharacterized protein)
- Pgls (6-phosphogluconolactonase)
- Rpe (Ribulose-5-phosphate-3-epimerase)
- Rpi (Ribose-5-phosphate isomerase)
- Taldo (Transaldolase)

Identifier: GO:0006740
Synonyms: NADP (reduced) regeneration; NADPH replenishment; reduced NADP regeneration; reduced nicotinamide adenine dinucleotide phosphate regeneration
Parent terms: is a generation of precursor metabolites and energy; is a NADP+ metabolic process
Child terms with annotated genes: pentose-phosphate shunt (9); pentose-phosphate shunt, oxidative branch (3)
